PMC9794594-DataSheet 1.xlsx-ST18-Unnamed 1 ST18
Homo sapiens, Enrichr library Rummagene transcription factors

Study: PMC9794594
Set type: gene sets mined from supplementary tables of open-access papers
Resource: https://rummagene.com/

Genes (9):
- DDC (dopa decarboxylase)
- ITGA3 (integrin subunit alpha 3)
- REG4 (regenerating family member 4)
- AGR2 (anterior gradient 2, protein disulphide isomerase family member)
- SACK1A (scaffolding CK1 anchoring protein A)
- S100A2 (S100 calcium binding protein A2)
- LGALS4 (galectin 4)
- KRT5 (keratin 5)
- GATA6 (GATA binding protein 6)
